Organism: Homo sapiens
Source: Harmonizome dataset TISSUES Text-mining Tissue Protein Expression Evidence Scores
Set type: tissue
Association: protein-tissue associations from automated text-mining of biomedical literature
Measurement: association by text-mining

Genes (114):
- TRIOBP (TRIO and F-actin binding protein)
- ARFGAP2 (ARF GTPase activating protein 2)
- PLS1 (plastin 1)
- MLF2 (myeloid leukemia factor 2)
- ESPN (espin)
- TBC1D10A (TBC1 domain family member 10A)
- IFT52 (intraflagellar transport 52)
- NGLY1 (N-glycanase 1)
- TPM1 (tropomyosin 1)
- CETN3 (centrin 3)
- DDAH2 (DDAH family member 2, ADMA-independent)
- STRC (stereocilin)
- SCGN (secretagogin, EF-hand calcium binding protein)
- STRCP1 (stereocilin pseudogene 1)
- UNC119 (unc-119 lipid binding chaperone)
- ATP5PO (ATP synthase peripheral stalk subunit OSCP)
- UBE4A (ubiquitination factor E4A)
- CETN1 (centrin 1)
- IGLL5 (immunoglobulin lambda like polypeptide 5)
- TMEM67 (transmembrane protein 67)
- DCD (dermcidin)
- ISL2 (ISL LIM homeobox 2)
- RPIA (ribose 5-phosphate isomerase A)
- AJUBA (ajuba LIM protein)
- TAC1 (tachykinin precursor 1)
- SALL4 (spalt like transcription factor 4)
- TGM5 (transglutaminase 5)
- FSCN1 (fascin actin-bundling protein 1)
- MYO1C (myosin IC)
- WTIP (WT1 interacting protein)
- CETN2 (centrin 2)
- FUCA1 (alpha-L-fucosidase 1)
- ALOX15B (arachidonate 15-lipoxygenase type B)
- SNAP23 (synaptosome associated protein 23)
- IFT88 (intraflagellar transport 88)
- IMPACT (impact RWD domain protein)
- USH1C (USH1 protein network component harmonin)
- SERPINE2 (serpin family E member 2)
- BAIAP2 (BAR/IMD domain containing adaptor protein 2)
- KRT18 (keratin 18)
- PCDH15 (protocadherin related 15)
- CDH23 (cadherin related 23)
- DVL2 (dishevelled segment polarity protein 2)
- KIN (Kin17 DNA and RNA binding protein)
- VANGL2 (VANGL planar cell polarity protein 2)
- GCNT4 (glucosaminyl (N-acetyl) transferase 4)
- KIF5B (kinesin family member 5B)
- CCK (cholecystokinin)
- MAVS (mitochondrial antiviral signaling protein)
- MYO6 (myosin VI)
- RICTOR (RPTOR independent companion of MTOR complex 2)
- TGFA (transforming growth factor alpha)
- ADORA1 (adenosine A1 receptor)
- ZYX (zyxin)
- GCNT1 (glucosaminyl (N-acetyl) transferase 1)
- GCNT2 (glucosaminyl (N-acetyl) transferase 2 (I blood group))
- ATP2B2 (ATPase plasma membrane Ca2+ transporting 2)
- CRLF1 (cytokine receptor like factor 1)
- MYO7A (myosin VIIA)
- MTA1 (metastasis associated 1)
- CAPNS1 (calpain small subunit 1)
- TUBA1A (tubulin alpha 1a)
- B4GALNT2 (beta-1,4-N-acetyl-galactosaminyltransferase 2 (SID blood group))
- PRIMA1 (proline rich membrane anchor 1)
- EZR (ezrin)
- AGAP2 (ArfGAP with GTPase domain, ankyrin repeat and PH domain 2)
- CD177 (CD177 molecule)
- ANPEP (alanyl aminopeptidase, membrane)
- CBS (cystathionine beta-synthase)
- GNAT3 (G protein subunit alpha transducin 3)
- HGFAC (HGF activator)
- ANK1 (ankyrin 1)
- ENGASE (endo-beta-N-acetylglucosaminidase)
- DAND5 (DAN domain BMP antagonist family member 5)
- DVL1 (dishevelled segment polarity protein 1)
- ATN1 (atrophin 1)
- KLK15 (kallikrein related peptidase 15)
- HSF4 (heat shock transcription factor 4)
- KRT20 (keratin 20)
- CALM3 (calmodulin 3)
- CALM2 (calmodulin 2)
- CALM1 (calmodulin 1)
- DNM2 (dynamin 2)
- MGAM (maltase-glucoamylase)
- SRI (sorcin)
- ARF6 (ARF GTPase 6)
- PTH1R (parathyroid hormone 1 receptor)
- GPHN (gephyrin)
- CST7 (cystatin F)
- MYO5A (myosin VA)
- SIX1 (SIX homeobox 1)
- NTSR1 (neurotensin receptor 1)
- EN1 (engrailed homeobox 1)
- OPRL1 (opioid related nociceptin receptor 1)
- TRPC7 (transient receptor potential cation channel subfamily C member 7)
- KRT7 (keratin 7)
- NHERF1 (NHERF family PDZ scaffold protein 1)
- RHO (rhodopsin)
- PLIN2 (perilipin 2)
- CALCA (calcitonin related polypeptide alpha)
- PCK2 (phosphoenolpyruvate carboxykinase 2, mitochondrial)
- PCK1 (phosphoenolpyruvate carboxykinase 1)
- GFAP (glial fibrillary acidic protein)
- PIGR (polymeric immunoglobulin receptor)
- CD2 (CD2 molecule)
- PNMA2 (PNMA family member 2)
- CFD (complement factor D)
- CANX (calnexin)
- DLK1 (delta like non-canonical Notch ligand 1)
- PTN (pleiotrophin)
- CALB2 (calbindin 2)
- RDX (radixin)
- ACTG1 (actin gamma 1)
- SI (sucrase-isomaltase)

Set: rootlet
A small root. (BRENDA Tissue and Enzyme Source Ontology, BTO_0001192)
